Structure: presumptive midbrain
Species: Danio rerio
Database: Alliance of Genome Resources curated wild-type expression
Description: Embryonic structure that gives rise to the midbrain.
Identifier: ZFA:0000148
Synonyms: presumptive mesencephalon
Parent terms: is a embryonic structure; part of presumptive brain; part of anterior presumptive neural plate
Aspect: zebrafish anatomy

Genes expressed here (3):
- cyp26a1 (cytochrome P450 family 26 subfamily A member 1): (Gastrula:75%-epiboly, RNA in situ) PMID:18193022; (Gastrula:75%-epiboly, RNA in situ) PMID:18929555; 1 more
- otx1 (orthodenticle homeobox 1): (Gastrula:75%-epiboly, RNA in situ) PMID:7893604; (Gastrula:Shield, RNA in situ) PMID:7893604
- otx2b (orthodenticle homeobox 2b): (Gastrula:75%-epiboly, RNA in situ) PMID:7893604; (Gastrula:75%-epiboly, RNA in situ) PMID:24427298; 3 more
